Structure: eye (part 6 of 7)
Species: Mus musculus
Database: Alliance of Genome Resources curated wild-type expression
Identifier: EMAPA:16198
Parent terms: is a sensory organ; part of head; part of visual system
Child terms with annotated genes: optic sulcus (7); optic eminence (18); optic pit (22); optic vesicle (150); lens placode (72); eye mesenchyme (149); optic cup (267); optic stalk (143); lens pit (121); eye surface ectoderm (29); cornea (628); lens vesicle (271); perioptic mesenchyme (95); retina (4953); hyaloid cavity (72); optic chiasma (52); eyelid (197); lens (1170); extrinsic ocular pre-muscle mass (17); conjunctival sac (73); intrinsic ocular muscle (1); sclera (74); optic choroid (54); presumptive iris (19); eye gland (410); eye muscle (177); eye surface region (198); lacrimal gland bud (8); uvea (189); eye epithelium (1013); eye neural ectoderm (17); eye anterior segment (1530); eye posterior segment (4959); aqueous drainage system (1); canthus (1); eye chamber (22); corneo-scleral junction (3); lens primordium (336); eye vasculature (25)
Aspect: anatomical structure
Further genes annotated only to more specific terms: 3246

Genes expressed here, continued:
- Rab11a: (TS28, knock-in reporter) PMID:24194600
- Rab11fip3: (TS28, RT-PCR) PMID:17089410; (TS27, RT-PCR) PMID:17089410
- Rab11fip4: (TS28, RT-PCR) PMID:17089410; (TS27, northern) PMID:17089410; 2 more
- Rab11fip5: (TS28, knock-in reporter) PMID:24194600
- Rab18: (TS19, RNA in situ) PMID:20059953; (TS17, RNA in situ) PMID:20059953
- Rab24: (TS28, knock-in reporter) PMID:24194600
- Rab27b: (TS28, knock-in reporter) PMID:24194600
- Rab2a: (TS19, RNA in situ) PMID:20059953
- Rab34: (TS28, knock-in reporter) PMID:24194600
- Rab36: (TS28, knock-in reporter) PMID:24194600
- Rab38: (TS19, RNA in situ) PMID:19493314
- Rab39a: (TS28, knock-in reporter) PMID:24194600
- Rab3c: (TS28, knock-in reporter) PMID:24194600
- Rab3ip: (TS28, knock-in reporter) PMID:24194600
- Rab40c: (TS28, knock-in reporter) PMID:24194600
- Rab43: (TS28, knock-in reporter) PMID:24194600
- Rab5a: (TS28, knock-in reporter) PMID:24194600
- Rabac1: (TS28, knock-in reporter) PMID:24194600
- Rabl2: (TS28, knock-in reporter) PMID:24194600
- Rabl6: (TS28, knock-in reporter) PMID:24194600
- Rad1: (TS28, knock-in reporter) PMID:24194600
- Rad21: (TS28, RT-PCR)
- Rad54b: (TS22, RNA in situ) PMID:14681479
- Ran: (TS19, RNA in situ) PMID:11900983; (TS16, RNA in situ) PMID:11900983
- Ranbp2: (TS28, knock-in reporter) PMID:24194600
- Rap2b (RAP2B, member of RAS oncogene family): (TS28, knock-in reporter) PMID:24194600
- Rapgef1: (TS28, knock-in reporter) PMID:24194600
- Rara: (TS28, RT-PCR); (TS27, immunohistochemistry) PMID:9240560; 1 more
- Rarb: (TS27, immunohistochemistry) PMID:9240560; (TS20, RNA in situ) PMID:1966045
- Rars1: (TS22, RNA in situ) PMID:14681479
- Rasa1: (TS28, knock-in reporter) PMID:24194600
- Rasa3: (TS28, knock-in reporter) PMID:24194600
- Rasd1: (TS28, knock-in reporter) PMID:24194600
- Rassf8: (TS28, knock-in reporter) PMID:24194600
- Rax: (TS14, RNA in situ) PMID:10906479; (TS22, RNA in situ) PMID:14681479; 2 more
- Rb1: (TS26, western) PMID:22714890; (TS25, RT-PCR) PMID:22714890; 4 more
- Rbbp4: (TS22, western) PMID:12376095
- Rbbp7: (TS22, western) PMID:12376095; (TS17, RNA in situ) PMID:12376095
- Rbl1: (TS23, RT-PCR) PMID:22714890; (TS27, western) PMID:22714890; 5 more
- Rbl2: (TS26, western) PMID:22714890; (TS27, western) PMID:22714890; 5 more
- Rbm11: (TS17, RNA in situ) PMID:12466854; (TS28, RT-PCR) PMID:12466854
- Rbm22: (TS28, knock-in reporter) PMID:24194600
- Rbm38: (TS19, RNA in situ) PMID:20059953
- Rbm4: (TS22, RNA in situ) PMID:14681479
- Rbm4b: (TS28, knock-in reporter) PMID:24194600
- Rbms1 (RNA binding motif, single stranded interacting protein 1): (TS28, knock-in reporter) PMID:24194600
- Rbp1: (TS17, RNA in situ) PMID:1966045; (TS28, northern) PMID:11022035
- Rbp3: (TS20, RT-PCR) PMID:11468275; (TS22, RT-PCR) PMID:11468275; 5 more
- Rbp4: (TS28, knock-in reporter) PMID:24194600
- Rbpj: (TS17, RNA in situ) PMID:20059953; (TS19, RNA in situ) PMID:20059953
- Rcan1: (TS17, RNA in situ) PMID:12466854; (TS28, RT-PCR) PMID:12466854; 1 more
- Rcc2: (TS28, knock-in reporter) PMID:24194600
- Rcor3: (TS15, RNA in situ) PMID:20059953; (TS17, RNA in situ) PMID:20059953
- Rcvrn: (TS27, RT-PCR) PMID:23142158; (TS28, RT-PCR) PMID:23142158; 2 more
- Rdh1: (TS22, RNA in situ) PMID:11562362
- Rdh10: (TS26, RT-PCR) PMID:18399539; (TS17, RT-PCR) PMID:18399539; 5 more
- Rdh11: (TS28, western) PMID:18326732; (TS23, RT-PCR) PMID:18326732; 8 more
- Rdh12: (TS28, RT-PCR) PMID:18326732; (TS28, western) PMID:18326732; 1 more
- Rdh13 (retinol dehydrogenase 13 (all-trans and 9-cis)): (TS22, RNA in situ) PMID:14681479
- Rdh5: (TS20, RT-PCR) PMID:26876013; (TS18, RNA in situ) PMID:9539749; 1 more
- Rdh8: (TS28, western) PMID:27008858
- Rdx: (TS28, knock-in reporter) PMID:24194600
- Rec8: (TS22, RNA in situ) PMID:14681479
- Rel: (TS15, RNA in situ) PMID:20059953
- Relb (Relb proto-oncogene, NFKB subunit): (TS15, RNA in situ) PMID:20059953
- Reln: (TS17, RNA in situ) PMID:17045962; (TS15, RNA in situ) PMID:17045962; 1 more
- Rer1: (TS28, knock-in reporter) PMID:24194600
- Rest: (TS28, knock-in reporter) PMID:24194600; (TS27, RNA in situ) PMID:19449303; 1 more
- Ret: (TS28, RT-PCR)
- Retreg1: (TS28, northern) PMID:19838196
- Retreg2: (TS28, northern) PMID:19838196
- Retreg3: (TS28, northern) PMID:19838196
- Retsat: (TS28, knock-in reporter) PMID:24194600
- Rev3l: (TS28, knock-in reporter) PMID:24194600
- Rexo2: (TS28, knock-in reporter) PMID:24194600
- Rexo4: (TS28, knock-in reporter) PMID:24194600
- Rfx1: (TS15, RNA in situ) PMID:20059953; (TS17, RNA in situ) PMID:20059953
- Rfx2: (TS15, RNA in situ) PMID:20059953
- Rfx3: (TS15, RNA in situ) PMID:20059953
- Rfx4: (TS15, RNA in situ) PMID:20059953
- Rfx5: (TS17, RNA in situ) PMID:20059953; (TS15, RNA in situ) PMID:20059953
- Rfx6 (regulatory factor X, 6): (TS19, RNA in situ) PMID:20059953; (TS15, RNA in situ) PMID:20059953
- Rfx7: (TS28, knock-in reporter) PMID:24194600; (TS22, RNA in situ) PMID:14681479
- Rgl2: (TS28, RT-PCR)
- Rgma: (TS28, RT-PCR) PMID:17942375
- Rgmb: (TS21, RNA in situ) PMID:14678836; (TS28, RT-PCR) PMID:17942375
- Rgp1: (TS28, knock-in reporter) PMID:24194600
- Rgr: (TS27, RT-PCR) PMID:12573668; (TS20, RT-PCR) PMID:12573668; 5 more
- Rgs2: (TS28, RT-PCR)
- Rgs4: (TS28, knock-in reporter); (TS28, RT-PCR)
- Rgs5: (TS28, RT-PCR)
- Rhbdd2: (TS20, western) PMID:23386608; (TS26, western) PMID:23386608; 4 more
- Rhbdf1: (TS20, RNA in situ) PMID:19449303; (TS24, RNA in situ) PMID:19449303
- Rhebl1: (TS28, RT-PCR) PMID:17540781
- Rho: (TS28, western) PMID:27008858; (TS28, RT-PCR) PMID:12573668; 6 more
- Rhod: (TS28, RT-PCR)
- Ric8a: (TS28, knock-in reporter) PMID:24194600
- Rida: (TS28, RT-PCR)
- Rilpl2: (TS28, knock-in reporter) PMID:24194600
- Rimkla: (TS28, northern) PMID:21454531
- Rimklb: (TS28, knock-in reporter) PMID:24194600
- Rint1: (TS28, knock-in reporter) PMID:24194600
- Riok2 (RIO kinase 2): (TS28, knock-in reporter) PMID:24194600
- Ripk4: (TS17, RNA in situ) PMID:12466854; (TS22, RNA in situ) PMID:12466854; 1 more
- Ripply3: (TS28, RT-PCR) PMID:12466854; (TS17, RNA in situ) PMID:12466854; 1 more
- Rlbp1: (TS20, RT-PCR) PMID:26876013; (TS24, RNA in situ) PMID:19449303; 3 more
- Rmdn3: (TS27, western) PMID:18084773; (TS20, immunohistochemistry) PMID:18084773; 1 more
- Rmst: (TS28, northern) PMID:20062813
- Rnase1: (TS28, RT-PCR)
- Rnaset2a: (TS22, RNA in situ) PMID:14681479
- Rnaset2b: (TS28, knock-in reporter) PMID:24194600; (TS22, RNA in situ) PMID:14681479
- Rnf10: (TS20, knock-in reporter) PMID:24194600; (TS28, knock-in reporter) PMID:24194600
- Rnf11: (TS22, RNA in situ) PMID:14681479
- Rnf112: (TS28, knock-in reporter) PMID:24194600
- Rnf121: (TS28, knock-in reporter) PMID:24194600
- Rnf13: (TS28, knock-in reporter) PMID:24194600
- Rnf14: (TS15, RNA in situ) PMID:20059953
- Rnf141: (TS15, RNA in situ) PMID:20059953
- Rnf149: (TS22, RNA in situ) PMID:14681479
- Rnf20 (ring finger protein 20): (TS28, knock-in reporter) PMID:24194600
- Rnf25 (ring finger protein 25): (TS28, knock-in reporter) PMID:24194600
- Rnf31: (TS28, knock-in reporter) PMID:24194600
- Rnf38: (TS15, RNA in situ) PMID:20059953
- Rnmt: (TS28, knock-in reporter) PMID:24194600
- Robo1: (TS27, western) PMID:12123796; (TS24, western) PMID:12123796; 5 more
- Ror1: (TS22, RNA in situ) PMID:14681479
- Rora: (TS22, RNA in situ) PMID:14681479; (TS28, RT-PCR); 1 more
- Rorb: (TS19, RNA in situ) PMID:20059953; (TS22, RNA in situ) PMID:14681479
- Rp1: (TS28, RT-PCR) PMID:21283520
- Rp9: (TS28, knock-in reporter) PMID:24194600
- Rpe65: (TS28, western) PMID:27008858; (TS28, RT-PCR) PMID:14742273
- Rpl29: (TS26, RNA in situ) PMID:10964519
- Rpn1: (TS22, RNA in situ) PMID:14681479
- Rpp14: (TS22, RNA in situ) PMID:14681479
- Rpp25 (ribonuclease P/MRP 25 subunit): (TS22, RNA in situ) PMID:14681479
- Rps10: (TS15, RNA in situ) PMID:20059953; (TS17, RNA in situ) PMID:20059953; 1 more
- Rps29: (TS28, RT-PCR)
- Rps4x: (TS28, RT-PCR)
- Rps5: (TS28, RT-PCR) PMID:12466854; (TS17, RNA in situ) PMID:12466854
- Rps6ka2: (TS22, RNA in situ) PMID:14681479
- Rps6ka3: (TS19, RNA in situ) PMID:12711546
- Rps6ka4: (TS15, RNA in situ) PMID:20059953; (TS17, RNA in situ) PMID:20059953
- Rps6kl1: (TS28, knock-in reporter) PMID:24194600
- Rpsa: (TS28, RT-PCR)
- Rras: (TS28, RT-PCR)
- Rras2: (TS28, RT-PCR) PMID:22535521
- Rrh: (TS19, RT-PCR) PMID:12573668; (TS28, RT-PCR) PMID:12573668; 5 more
- Rrm1: (TS22, RNA in situ) PMID:14681479
- Rrm2: (TS22, RNA in situ) PMID:14681479
- Rrm2b: (TS22, RNA in situ) PMID:14681479
- Rrp1: (TS17, RNA in situ) PMID:12466854; (TS28, RT-PCR) PMID:12466854
- Rrp1b: (TS17, RNA in situ) PMID:12466854; (TS28, RT-PCR) PMID:12466854
- Rrp8: (TS28, knock-in reporter) PMID:24194600
- Rs1: (TS28, RT-PCR) PMID:11468275; (TS27, RT-PCR) PMID:11468275
- Rsl1d1: (TS28, northern) PMID:17158916
- Rsph1: (TS17, RNA in situ) PMID:12466854; (TS28, RT-PCR) PMID:12466854; 1 more
- Rtkn: (TS28, RT-PCR)
- Rtl1: (TS22, RT-PCR) PMID:15716091; (TS28, RT-PCR) PMID:15716091
- Rtl3: (TS22, RT-PCR) PMID:15716091; (TS28, RT-PCR) PMID:15716091
- Rtl4: (TS22, RT-PCR) PMID:15716091; (TS28, RT-PCR) PMID:15716091
- Rtl5: (TS22, RT-PCR) PMID:15716091; (TS28, RT-PCR) PMID:15716091
- Rtl6 (retrotransposon Gag like 6): (TS28, RT-PCR) PMID:15716091; (TS22, RT-PCR) PMID:15716091
- Rtl9: (TS28, RT-PCR) PMID:15716091
- Rtn2: (TS22, RNA in situ) PMID:14681479
- Rtn4ip1: (TS28, knock-in reporter) PMID:24194600
- Rtn4r: (TS28, knock-in reporter) PMID:24194600
- Rtraf: (TS28, knock-in reporter) PMID:24194600
- Rufy3: (TS20, knock-in reporter) PMID:24194600; (TS28, knock-in reporter) PMID:24194600
- Runx1: (TS17, RNA in situ) PMID:12466854; (TS28, RT-PCR) PMID:12466854
- Runx1t1: (TS22, RNA in situ) PMID:14681479
- Runx2: (TS22, RNA in situ) PMID:14681479; (TS19, RNA in situ) PMID:20059953; 1 more
- Runx3: (TS17, RNA in situ) PMID:11969258
- Ruvbl2: (TS17, RNA in situ) PMID:20059953; (TS17, RNA in situ) PMID:24146773; 4 more
- Rwdd2b (RWD domain containing 2B): (TS17, RNA in situ) PMID:12466854; (TS28, RT-PCR) PMID:12466854
- Rxrb: (TS17, RNA in situ) PMID:20059953
- Rxrg: (TS22, RNA in situ) PMID:14681479; (TS20, RNA in situ) PMID:8199055
- Ryk (receptor-like tyrosine kinase): (TS22, RNA in situ) PMID:14681479; (TS28, RT-PCR)
- S100a10: (TS22, RNA in situ) PMID:14681479
- S100a6: (TS28, knock-in reporter) PMID:24194600
- S100b: (TS17, RNA in situ) PMID:12466854; (TS28, RT-PCR) PMID:12466854; 1 more
- S1pr2: (TS20, RNA in situ) PMID:18924241; (TS17, RNA in situ) PMID:18924241
- Sacm1l: (TS28, knock-in reporter) PMID:24194600
- Sag: (TS27, RT-PCR) PMID:11468275; (TS28, RT-PCR) PMID:11468275; 1 more
- Sall2 (spalt like transcription factor 2): (TS19, RNA in situ) PMID:18818376
- Sall3: (TS15, RNA in situ) PMID:20059953; (TS15, RNA in situ) PMID:24146773
- Sall4: (TS15, RNA in situ) PMID:20059953; (TS15, RNA in situ) PMID:24146773
- Samsn1: (TS17, RNA in situ) PMID:12466854
- Sap30 (Sin3A associated protein 30): (TS17, RNA in situ) PMID:20059953
- Sap30bp: (TS19, RNA in situ) PMID:20059953
- Sars1: (TS28, knock-in reporter) PMID:24194600
- Sars2: (TS22, RNA in situ) PMID:14681479
- Sart1: (TS28, knock-in reporter) PMID:24194600
- Sat1: (TS22, RNA in situ) PMID:14681479
- Satb1: (TS15, RNA in situ) PMID:20059953; (TS28, knock-in reporter) PMID:24194600; 1 more
- Sbf2: (TS28, RT-PCR) PMID:16750429
- Sbk1: (TS22, RNA in situ) PMID:14681479
- Scaf4: (TS28, RT-PCR) PMID:12466854; (TS17, RNA in situ) PMID:12466854; 2 more
- Scamp5: (TS28, knock-in reporter) PMID:24194600
- Scap: (TS15, RNA in situ) PMID:20059953
- Scaper: (TS22, RT-PCR) PMID:28794130; (TS28, RT-PCR) PMID:28794130; 1 more
- Scara5: (TS19, RNA in situ) PMID:16245330
- Scd1: (TS22, RNA in situ) PMID:14681479; (TS28, RT-PCR) PMID:27008858
- Scd2: (TS28, RT-PCR) PMID:27008858; (TS22, RNA in situ) PMID:14681479
- Scg2: (TS28, RT-PCR); (TS28, knock-in reporter) PMID:24194600
- Scg3: (TS28, RT-PCR)
- Sclt1: (TS17, knock-in reporter) PMID:36407107
- Scmh1 (Scm polycomb group homolog 1): (TS19, RNA in situ) PMID:20059953
- Scn11a: (TS28, RT-PCR)
- Scn9a: (TS28, RT-PCR)
- Scube2: (TS19, RNA in situ) PMID:21822616
- Scube3: (TS20, knock-in reporter) PMID:20957652; (TS21, knock-in reporter) PMID:20957652
- Sdc1: (TS23, immunohistochemistry) PMID:2015796
- Sdc4: (TS28, knock-in reporter) PMID:24194600
- Sdf4: (TS28, RT-PCR)
- Sdha: (TS28, knock-in reporter) PMID:24194600; (TS22, RNA in situ) PMID:14681479
- Sdhaf1: (TS28, knock-in reporter) PMID:24194600
- Sdhb: (TS22, RNA in situ) PMID:14681479
- Sdhc: (TS22, RNA in situ) PMID:14681479
- Sdhd: (TS22, RNA in situ) PMID:14681479
- Sdk2: (TS27, RNA in situ) PMID:19449303; (TS24, RNA in situ) PMID:19449303
- Sds: (TS28, RT-PCR) PMID:15757516
- Sdsl: (TS28, RT-PCR) PMID:15757516
- Sem1: (TS28, RT-PCR); (TS22, RNA in situ) PMID:14681479
- Sema3a: (TS20, knock-in reporter) PMID:9331345; (TS22, RNA in situ) PMID:14681479
- Sema3c: (TS22, RNA in situ) PMID:14681479
- Sema3f: (TS28, knock-in reporter) PMID:24194600
- Sema5a: (TS28, RT-PCR); (TS22, RNA in situ) PMID:14681479
- Sema6c: (TS28, RT-PCR)
- Sema7a: (TS22, RNA in situ) PMID:14681479
- Septin5 (septin 5): (TS22, RNA in situ) PMID:14681479; (TS20, knock-in reporter) PMID:24194600; 1 more
- Septin6: (TS28, knock-in reporter) PMID:24194600
- Septin7: (TS22, RNA in situ) PMID:14681479
- Serpinb11: (TS28, RT-PCR) PMID:17562709
- Serpinb5: (TS28, RT-PCR); (TS28, knock-in reporter) PMID:24194600
- Serpinf1: (TS17, RNA in situ) PMID:30786278; (TS17, immunohistochemistry) PMID:31028961; 2 more
- Serpinh1: (TS24, northern) PMID:8944545; (TS26, western) PMID:8944545; 12 more
- Sertad2: (TS15, RNA in situ) PMID:20059953
- Sertad4b: (TS22, RNA in situ) PMID:14681479
- Sesn1: (TS28, knock-in reporter) PMID:24194600
- Set: (TS21, RNA in situ) PMID:11931383
- Setd4: (TS28, RT-PCR) PMID:12466854; (TS17, RNA in situ) PMID:12466854; 1 more
- Setd5: (TS22, RNA in situ) PMID:14681479
- Setd6: (TS28, knock-in reporter) PMID:24194600
- Setmar: (TS22, RNA in situ) PMID:14681479
- Sez6: (TS28, western) PMID:19662096
- Sf3b4: (TS18, RNA in situ) PMID:9097020; (TS23, RNA in situ) PMID:31900962
- Sfn: (TS22, RNA in situ) PMID:14681479
- Sfrp1: (TS15, knock-in reporter) PMID:18371946; (TS14, RNA in situ) PMID:9671940; 2 more
- Sfrp2: (TS20, RNA in situ) PMID:18824165; (TS20, RNA in situ) PMID:9853965; 4 more
- Sfxn1: (TS28, knock-in reporter) PMID:24194600
- Sfxn5: (TS28, knock-in reporter) PMID:24194600
- Sgk1: (TS14, RNA in situ) PMID:14613977; (TS13, RNA in situ) PMID:14613977
- Sgk3: (TS22, RNA in situ) PMID:14681479
- Sgms2: (TS28, RT-PCR) PMID:31202927
- Sgo1: (TS23, knock-in reporter) PMID:28465207; (TS20, knock-in reporter) PMID:28465207; 1 more
- Sgpl1 (sphingosine phosphate lyase 1): (TS28, knock-in reporter) PMID:24194600
- Sgta: (TS28, knock-in reporter) PMID:24194600
- Sh3bgr: (TS28, RT-PCR) PMID:12466854
- Sh3tc2: (TS28, knock-in reporter) PMID:24194600
- Shc3: (TS28, RT-PCR)
- Shc4: (TS23, immunohistochemistry) PMID:21117147
- Shh: (TS22, RNA in situ) PMID:14681479
- Shisa2: (TS13, RNA in situ) PMID:16773659; (TS14, RNA in situ) PMID:16773659; 2 more
- Shisa4: (TS28, knock-in reporter) PMID:24194600
- Siah1a: (TS23, northern) PMID:8404535; (TS25, northern) PMID:8404535; 3 more
- Siah1b (siah E3 ubiquitin protein ligase 1B): (TS22, RNA in situ) PMID:14681479
- Siah2: (TS28, northern) PMID:8404535; (TS25, northern) PMID:8404535; 4 more
- Siglec15 (sialic acid binding Ig-like lectin 15): (TS28, RT-PCR) PMID:30833750
- Sik1: (TS22, RNA in situ) PMID:14681479; (TS28, knock-in reporter) PMID:24194600; 2 more
- Sim1: (TS19, RNA in situ) PMID:20059953
- Sin3b: (TS15, RNA in situ) PMID:20059953
- Sipa1l1: (TS28, knock-in reporter) PMID:24194600
- Sirt1: (TS22, immunohistochemistry) PMID:21054562; (TS19, immunohistochemistry) PMID:21054562
- Sirt2: (TS15, RNA in situ) PMID:20059953
- Sirt5 (sirtuin 5): (TS17, RNA in situ) PMID:20059953; (TS15, RNA in situ) PMID:20059953
- Sirt7: (TS17, RNA in situ) PMID:20059953; (TS15, RNA in situ) PMID:20059953
- Six1 (sine oculis-related homeobox 1): (TS26, knock-in reporter) PMID:12834866
- Six2: (TS22, RNA in situ) PMID:14681479
- Six3: (TS28, RT-PCR) PMID:11468275; (TS19, RNA in situ) PMID:10473118; 21 more
- Six3os1: (TS17, RNA in situ) PMID:17084678; (TS13, RNA in situ) PMID:17084678; 1 more
- Six4: (TS20, RNA in situ) PMID:21978088
- Six5: (TS22, RNA in situ) PMID:14681479
- Six6: (TS19, RNA in situ) PMID:20059953; (TS19, northern) PMID:10473118; 6 more
- Ska2: (TS28, knock-in reporter) PMID:24194600
- Ski: (TS24, RNA in situ) PMID:30786278; (TS17, RNA in situ) PMID:30786278; 1 more
- Skil: (TS28, RNase protection) PMID:8834472; (TS19, RNA in situ) PMID:20059953
- Sla: (TS22, RNA in situ) PMID:14681479
- Slc11a1: (TS28, RT-PCR)
- Slc12a9 (solute carrier family 12 (potassium/chloride transporters), member 9): (TS22, RNA in situ) PMID:14681479
- Slc13a1: (TS28, RT-PCR) PMID:31202927; (TS22, RNA in situ) PMID:14681479
- Slc14a1: (TS23, RNA in situ) PMID:21267068
- Slc16a1: (TS22, RNA in situ) PMID:14681479
- Slc16a3: (TS28, RT-PCR) PMID:31202927; (TS28, knock-in reporter) PMID:24194600
- Slc18a1: (TS28, RT-PCR)
- Slc18a2: (TS22, RNA in situ) PMID:14681479
- Slc19a1: (TS17, immunohistochemistry) PMID:12887734; (TS20, immunohistochemistry) PMID:12887734; 8 more
- Slc1a1: (TS28, RT-PCR)
- Slc1a2 (solute carrier family 1 (glial high affinity glutamate transporter), member 2): (TS28, RT-PCR)
- Slc1a3: (TS28, knock-in reporter) PMID:24194600
- Slc1a4: (TS28, RT-PCR) PMID:15631009
- Slc22a13: (TS22, RNA in situ) PMID:14681479
- Slc22a17: (TS22, RNA in situ) PMID:14681479
- Slc22a6: (TS28, RT-PCR)
- Slc23a3: (TS28, RT-PCR)
- Slc24a4: (TS28, knock-in reporter) PMID:24194600
- Slc25a21: (TS28, RT-PCR) PMID:19825180
- Slc25a22 (solute carrier family 25 (mitochondrial carrier, glutamate), member 22): (TS22, RNA in situ) PMID:14681479
- Slc25a25: (TS28, knock-in reporter) PMID:24194600
- Slc25a3: (TS22, RNA in situ) PMID:14681479
- Slc25a4: (TS28, northern) PMID:9207786
- Slc25a5 (solute carrier family 25 (mitochondrial carrier, adenine nucleotide translocator), member 5): (TS28, northern) PMID:9207786
- Slc26a2: (TS28, RT-PCR)
- Slc26a7: (TS22, RNA in situ) PMID:14681479
- Slc27a1: (TS22, RNA in situ) PMID:14681479
- Slc27a3: (TS22, RNA in situ) PMID:14681479
- Slc27a4: (TS22, RNA in situ) PMID:14681479
- Slc29a4: (TS28, RT-PCR) PMID:17408864
- Slc2a1: (TS28, RT-PCR); (TS15, RNA in situ) PMID:1289053; 1 more
- Slc2a12: (TS22, RNA in situ) PMID:14681479
- Slc2a3: (TS28, RT-PCR)
- Slc2a4: (TS28, RT-PCR)
- Slc32a1 (solute carrier family 32 (GABA vesicular transporter), member 1): (TS22, RNA in situ) PMID:14681479
- Slc35b4: (TS28, knock-in reporter) PMID:24194600
- Slc35g1 (solute carrier family 35, member G1): (TS28, knock-in reporter) PMID:24194600
- Slc35h1: (TS28, knock-in reporter) PMID:24194600
- Slc38a10: (TS22, RNA in situ) PMID:14681479
- Slc39a3 (solute carrier family 39 (zinc transporter), member 3): (TS22, RNA in situ) PMID:14681479
- Slc39a4: (TS22, RNA in situ) PMID:14681479
- Slc39a7 (solute carrier family 39 (zinc transporter), member 7): (TS28, knock-in reporter) PMID:24194600
- Slc39a8: (TS28, knock-in reporter) PMID:24194600
- Slc3a1 (solute carrier family 3, member 1): (TS28, knock-in reporter) PMID:24194600
- Slc41a1: (TS28, knock-in reporter) PMID:24194600
- Slc41a3: (TS22, RNA in situ) PMID:14681479
- Slc45a2: (TS19, RNA in situ) PMID:19493314
- Slc45a3: (TS22, RNA in situ) PMID:14681479
- Slc46a3: (TS28, knock-in reporter) PMID:24194600
- Slc4a8: (TS22, RNA in situ) PMID:14681479
- Slc50a1: (TS28, knock-in reporter) PMID:24194600
- Slc5a3: (TS17, RNA in situ) PMID:12466854; (TS22, RNA in situ) PMID:14681479
- Slc61a1: (TS28, RT-PCR) PMID:27272503
- Slc6a1: (TS22, RNA in situ) PMID:14681479; (TS28, RT-PCR)
- Slc6a11 (solute carrier family 6 (neurotransmitter transporter, GABA), member 11): (TS28, RT-PCR)
- Slc6a12 (solute carrier family 6 (neurotransmitter transporter, betaine/GABA), member 12): (TS28, RT-PCR)
- Slc6a13: (TS28, RT-PCR)
- Slc6a8: (TS22, RNA in situ) PMID:14681479
- Slc6a9: (TS28, RT-PCR)
- Slc75a1 (solute carrier family 75 member 1): (TS28, knock-in reporter) PMID:24194600
- Slc7a14: (TS26, RT-PCR) PMID:24670872
- Slc7a8: (TS28, RT-PCR)
- Slc8a3: (TS28, knock-in reporter) PMID:24194600
- Slc9a6: (TS28, RT-PCR)
- Slfn1: (TS28, knock-in reporter) PMID:24194600
- Slit2: (TS19, RNA in situ) PMID:10433822; (TS18, RNA in situ) PMID:10433822; 3 more
- Slitrk1: (TS28, knock-in reporter) PMID:24194600
- Slk: (TS20, knock-in reporter) PMID:24868594
- Slx9: (TS28, RT-PCR) PMID:12466854; (TS17, RNA in situ) PMID:12466854; 1 more
- Smad1: (TS22, RNA in situ) PMID:14681479; (TS20, immunohistochemistry) PMID:12117821
- Smad2: (TS15, RNA in situ) PMID:20059953
- Smad5: (TS20, immunohistochemistry) PMID:12117821
- Smad9: (TS15, RNA in situ) PMID:16765933; (TS20, immunohistochemistry) PMID:12117821
- Smarca4: (TS19, RNA in situ) PMID:20059953; (TS19, RNA in situ) PMID:24146773; 6 more
- Smarcad1: (TS26, knock-in reporter) PMID:1489724; (TS26, RNA in situ) PMID:1489724; 5 more
- Smarcb1: (TS19, RNA in situ) PMID:20059953
- Smarcd2: (TS28, knock-in reporter) PMID:24194600
- Smarce1 (SWI/SNF related BAF chromatin remodeling complex subunit E1): (TS15, RNA in situ) PMID:20059953; (TS15, RNA in situ) PMID:24146773; 2 more
- Smc1a: (TS22, RNA in situ) PMID:14681479
- Smc2 (structural maintenance of chromosomes 2): (TS22, RNA in situ) PMID:14681479; (TS28, RT-PCR)
- Smc4: (TS22, RNA in situ) PMID:14681479
- Smim11: (TS17, RNA in situ) PMID:12466854; (TS28, RT-PCR) PMID:12466854; 2 more
- Smim8: (TS28, knock-in reporter) PMID:24194600
- Smn1: (TS20, RNA in situ) PMID:19642194; (TS20, immunohistochemistry) PMID:19642194
- Smoc1: (TS19, RNA in situ) PMID:21194678
- Smpd1: (TS22, RNA in situ) PMID:14681479
- Smpd2 (sphingomyelin phosphodiesterase 2, neutral): (TS22, RNA in situ) PMID:14681479
- Smpd3: (TS22, RNA in situ) PMID:14681479
- Smpx: (TS22, RNA in situ) PMID:14681479
- Smurf2: (TS28, knock-in reporter) PMID:24194600
- Snai1: (TS19, RNA in situ) PMID:20059953
- Snai2: (TS28, knock-in reporter) PMID:24194600; (TS24, RNA in situ) PMID:30786278; 3 more
- Snapc2: (TS15, RNA in situ) PMID:20059953
- Snapin: (TS28, knock-in reporter) PMID:24194600
- Sncaip: (TS17, RNA in situ) PMID:20059953; (TS15, RNA in situ) PMID:20059953; 1 more
- Sncg (synuclein, gamma): (TS28, RT-PCR) PMID:18424589
- Snhg8 (small nucleolar RNA host gene 8): (TS22, RNA in situ) PMID:14681479
- Snph (syntaphilin): (TS28, knock-in reporter) PMID:24194600
- Snrpb: (TS15, RNA in situ) PMID:20059953
- Snw1: (TS22, RNA in situ) PMID:14681479
- Snx15: (TS28, knock-in reporter) PMID:24194600
- Snx18: (TS28, knock-in reporter) PMID:24194600
- Snx22: (TS28, knock-in reporter) PMID:24194600
- Snx27: (TS28, knock-in reporter) PMID:24194600
- Snx3: (TS28, knock-in reporter) PMID:24194600; (TS15, RNA in situ) PMID:20817026; 1 more
- Sobp: (TS28, RT-PCR) PMID:18579736
- Socs1: (TS28, knock-in reporter) PMID:24194600
- Socs7 (suppressor of cytokine signaling 7): (TS28, northern) PMID:15494444
- Sod1: (TS23, RNA in situ) PMID:17786570; (TS17, RNA in situ) PMID:12466854; 5 more
- Sod2: (TS22, RNA in situ) PMID:14681479
- Sohlh2: (TS15, RNA in situ) PMID:24146773; (TS15, RNA in situ) PMID:20059953; 4 more
- Son: (TS17, RNA in situ) PMID:12466854; (TS22, RNA in situ) PMID:12466854; 2 more
- Sorbs3: (TS17, RNA in situ) PMID:11472845; (TS21, RNA in situ) PMID:11472845; 1 more
- Sorcs1: (TS20, RNA in situ) PMID:24715575
- Sorcs2: (TS20, RNA in situ) PMID:24715575
- Sorl1: (TS28, knock-in reporter) PMID:24194600
- Sort1: (TS28, knock-in reporter) PMID:24194600
- Sostdc1: (TS28, knock-in reporter) PMID:24194600
- Sowahb: (TS19, RNA in situ) PMID:20059953
- Sox1: (TS28, RT-PCR); (TS22, RNA in situ) PMID:14681479
- Sox10: (TS14, RNA in situ) PMID:23094090
- Sox11: (TS15, RNA in situ) PMID:9632656; (TS17, RNA in situ) PMID:9632656; 8 more
- Sox13: (TS22, knock-in reporter) PMID:30638933
- Sox15: (TS28, RT-PCR); (TS15, RNA in situ) PMID:20059953
- Sox18: (TS15, RNA in situ) PMID:20059953; (TS28, knock-in reporter) PMID:24194600
- Sox2: (TS15, RNA in situ) PMID:9851982; (TS15, RNA in situ) PMID:20059953; 9 more
- Sox4: (TS22, RNA in situ) PMID:14681479; (TS28, RT-PCR)
- Sox5: (TS22, RNA in situ) PMID:14681479; (TS28, RT-PCR)
- Sox6: (TS28, RT-PCR); (TS17, RNA in situ) PMID:20059953; 2 more
- Sox7: (TS15, RNA in situ) PMID:20059953; (TS28, RT-PCR)
- Sox8: (TS17, RNA in situ) PMID:10684944; (TS15, RNA in situ) PMID:20059953; 1 more
- Sox9: (TS19, RNA in situ) PMID:20059953; (TS19, RNA in situ) PMID:24146773; 2 more
- Sp1 (trans-acting transcription factor 1): (TS19, western) PMID:24706897
- Sp100: (TS15, RNA in situ) PMID:20059953; (TS17, RNA in situ) PMID:20059953; 1 more
- Sp4: (TS20, RNA in situ) PMID:8660867
- Spag5: (TS22, RNA in situ) PMID:14681479; (TS24, RNA in situ) PMID:23351521
- Spast: (TS22, RNA in situ) PMID:14681479; (TS28, knock-in reporter) PMID:24194600
- Spata2: (TS28, knock-in reporter) PMID:24194600
- Spata24: (TS27, western) PMID:19515240
- Spatc1l: (TS28, RT-PCR) PMID:12466854; (TS22, RNA in situ) PMID:12466854
- Spdef: (TS15, RNA in situ) PMID:24146773; (TS15, RNA in situ) PMID:20059953
- Specc1l: (TS17, RNA in situ) PMID:21703590; (TS15, RNA in situ) PMID:21703590
- Spi1: (TS15, RNA in situ) PMID:20059953
- Spin1: (TS28, knock-in reporter) PMID:24194600
- Spint1: (TS28, RT-PCR) PMID:20152175
- Spint2: (TS28, RT-PCR) PMID:20152175
- Spon1: (TS17, RNA in situ) PMID:10409509
- Spp1: (TS28, knock-in reporter) PMID:24194600
- Spr: (TS22, RNA in situ) PMID:14681479
- Spred2: (TS20, knock-in reporter) PMID:20882678; (TS19, knock-in reporter) PMID:20882678
- Sprr1a: (TS21, RT-PCR) PMID:30802441
- Sprr1b: (TS28, knock-in reporter) PMID:24194600
- Spry2 (sprouty RTK signaling antagonist 2): (TS20, RNA in situ) PMID:11960706
- Sptbn2 (spectrin beta, non-erythrocytic 2): (TS28, knock-in reporter) PMID:24194600
- Sptbn5: (TS28, western) PMID:18796539
- Sptlc2: (TS22, RNA in situ) PMID:14681479
- Sptssb (serine palmitoyltransferase, small subunit B): (TS28, knock-in reporter) PMID:24194600
- Sqle: (TS28, RT-PCR)
- Sqstm1: (TS28, RT-PCR); (TS17, RNA in situ) PMID:20059953; 1 more
- Src: (TS28, RT-PCR)
- Srcin1: (TS28, knock-in reporter) PMID:24194600
- Srd5a3: (TS28, knock-in reporter) PMID:24194600; (TS20, knock-in reporter) PMID:20637498; 1 more
- Srebf1: (TS22, RNA in situ) PMID:14681479; (TS28, RT-PCR) PMID:27008858
- Srebf2: (TS28, RT-PCR) PMID:27008858
- Srgap2: (TS19, RNA in situ) PMID:19137586; (TS28, RT-PCR) PMID:17540781
- Srgap3 (SLIT-ROBO Rho GTPase activating protein 3): (TS23, RNA in situ) PMID:18343202; (TS22, RNA in situ) PMID:14681479; 1 more
- Srms: (TS28, RT-PCR)
- Srp9: (TS28, knock-in reporter) PMID:24194600
- Srpk1: (TS22, RNA in situ) PMID:14681479
- Srsf10: (TS19, RNA in situ) PMID:24146773; (TS19, RNA in situ) PMID:20059953; 4 more
- Ssbp2: (TS28, knock-in reporter) PMID:24194600
- Sst: (TS22, RNA in situ) PMID:14681479
- Sstr1: (TS28, RT-PCR)
- Sstr2: (TS28, RT-PCR)
- Sstr3: (TS28, RT-PCR)
- Sstr4: (TS28, knock-in reporter) PMID:24194600; (TS28, RT-PCR)
- St14 (suppression of tumorigenicity 14 (colon carcinoma)): (TS28, RT-PCR) PMID:20152175
- St18 (suppression of tumorigenicity 18): (TS20, RNA in situ) PMID:24214099; (TS15, RNA in situ) PMID:20059953
- St3gal3: (TS22, RNA in situ) PMID:14681479
- St6gal1: (TS22, RNA in situ) PMID:14681479
- St6galnac4: (TS22, RNA in situ) PMID:14681479
- St6galnac5: (TS22, RNA in situ) PMID:14681479
- St8sia1 (ST8 alpha-N-acetyl-neuraminide alpha-2,8-sialyltransferase 1): (TS28, RT-PCR); (TS22, RNA in situ) PMID:14681479
- St8sia2: (TS27, northern) PMID:9231707
- St8sia4: (TS27, northern) PMID:9231707
- Stac: (TS28, RT-PCR) PMID:23818578
- Stac2: (TS28, RT-PCR) PMID:23818578
